soluble NSF attachment protein activity
Aspergillus nidulans FGSC A4, Gene Ontology annotations

Binding to both N-ethylmaleimide-sensitive fusion protein (NSF) and a cis-SNARE complex (i.e. a SNARE complex in which all proteins are associated with the same membrane) and increasing the ATPase activity of NSF, thereby allowing ATP hydrolysis by NSF to disassemble the cis-SNARE complex.

Identifier: GO:0005483
Synonyms: SNAP
Parent terms: is a protein-macromolecule adaptor activity
Aspect: molecular function
Evidence codes: IBA biological aspect of ancestor

Genes annotated directly (1):
- sec17 (alpha-soluble NSF attachment protein SEC17): enables, IBA
